Gene set: abnormality of vitamin metabolism
Species: Homo sapiens
Database: Harmonizome dataset HPO Gene-Disease Associations
Description: An anomaly in the metabolism of a vitamin. (Human Phenotype Ontology, HP_0100508)
Link: http://compbio.charite.de/hpoweb/showterm?id=HP:0100508
Set type: phenotype
Association: gene-phenotype associations by mapping disease genes to disease phenotypes
Measurement: association by data aggregation

Genes (37):
GLDC, MMAB, PSAT1, ALDH4A1, SLC6A20, CBLIF, TJP2, SLC6A19, ACADM, GLYCTK, OCRL, HCFC1, PRODH, MCCC2, MTR, CUBN, EPHX1, GCSH, MMADHC, AMN, MMACHC, BAAT, GUCY2C, IVD, TTPA,
TTR, PCCB, AMT, PCCA, SLC36A2, SUCLA2, MMUT, MMAA, LMBRD1, MCEE, ABCD4, MTRR
